# TBA (M185)

Organism: Homo sapiens
Source: Blood transcription modules (Li and others, 2014)

Genes (14):
ATG5, BNIP2, CTR9, DLD, FNDC3A, HDAC2, HPRT1, NPTN, PRNP, PTPN11, RB1, RNF6, SYNJ1, TCF12
